Disease: neurodevelopmental disorder with speech delay, movement abnormalities, and seizures
Species: Homo sapiens
Database: Rat Genome Database disease ontology annotations
Description: An autosomal dominant intellectual developmental disorder characterized by motor delay with mildly delayed walking, variably impaired intellectual development with poor or absent speech, behavioral abnormalities, early-onset seizures, and movement abnormalities, including tremor, ataxia, and dyskinesias that has material basis in heterozygous mutation in the UNC13A gene on chromosome 19p13.
Identifier: DOID:0061253
Parent terms: is a autosomal dominant intellectual developmental disorder
Evidence codes: IAGP association of genotype and phenotype

Genes annotated directly (1):
- UNC13A (unc-13 homolog A): IAGP from ClinVar; IAGP from OMIM; IAGP from ClinVar PMID:25741868
